Compound: TLZ-16
Species: Homo sapiens
Database: Probes & Drugs

Targets (6):
- DRD2 (dopamine receptor D2): biochemical pActivity 6.27; cellular pActivity 5.62
- DRD5 (dopamine receptor D5): biochemical pActivity 6.62
- DRD3 (dopamine receptor D3): biochemical pActivity 5.77
- DRD1 (dopamine receptor D1): biochemical pActivity 6.97; cellular pActivity 5.87
- F3 (coagulation factor III, tissue factor): cellular pActivity 6.82
- HTR1A (5-hydroxytryptamine receptor 1A): cellular pActivity 6.78
